LHX9 (LIM homeobox 9)
Homo sapiens, ChEA3 tissue library, upper GI

Content: genes co-expressed with the factor in samples of this tissue

Co-expressed genes (300):
DPPA2, OR1N2, SOCS5P2, HMGB1P37, RP11-158I3.1, C16orf78, RP11-299H22.3, LRRC72, GDPD4, LHFPL3, RP4-535B20.2, MROH9, SLC12A3, RPL7P24, STAP1, GRIK4, TNRC18P2, RPL21P71, MAPK8IP2, ZPBP2, APOBEC4, ATP2B3, RPL23AP49, AC092155.1, NFAM1,
CHAMP1, SLC13A1, RP11-864G5.1, RP11-524C21.1, DPPA3, AC015922.5, EIF3KP2, RP11-263K19.8, MTCO2P20, RP3-419C19.2, RPL5P2, AL590762.7, RP11-685B14.3, STAG3L4, RTL8B, RPL36AP43, C1GALT1C1L, HLA-DOA, SPTSSB, SYNPR, HNRNPA1P14, CDK5RAP1, TRIM36, PTPRVP, LRRTM3,
TFCP2, GPATCH11, OR7A5, ADORA3, CCL8, DNAJC19P7, CCDC137, YWHAQP7, RP11-12K11.1, RP11-692C23.1, RP11-651K21.1, OR56A5, PHB1P20, GPN2, RPSAP39, AC098592.7, KB-1562D12.2, TSPAN31, MRRF, NCAPGP2, MED28P8, RBM22P4, RP3-393P12.1, RP11-8L18.2, AC004987.9,
CCDC141, HGF, GRAMD4P7, KB-67B5.12, GREB1, RP11-113C12.2, AC005042.2, NPM1P4, PRSS35, RP11-561B11.2, SERPINB6, STH, RPL29P24, SGF29, RP1-28C20.1, RP1-95L4.4, MTND5P1, AC002400.1, ENO1P2, RP1-232L22__A.1, PSMD10P2, RP11-717K11.2, TOMM20L, RBMX2P3, HNRNPH3,
LSM10, COX7CP1, AXDND1, RP11-1036F1.1, CIR1P1, GAPT, RP11-170N16.2, ADNP2, CPNE4, RP11-119H12.1, RP11-637O19.3, CENPU, DYRK4, ZNF18, AC073900.4, RP11-677N16.1, TEX30, BMP8B, SPDYE7P, NF1P8, LRRC3B, ZNF561, HYI, ABC13-48559800H2.1, MYH16,
CPNE2, KRT40, AC013439.4, RGS17, C3orf62, AC006116.20, RP5-1106E3.1, IMPG2, CPSF2, COL20A1, AC007387.2, PA2G4P2, AC104304.4, APOC4, EXTL1, RP11-745O10.4, TAAR3P, IFNW1, COLEC10, R3HDM2P2, GEN1, DET1, RP11-108B14.4, USH2A, SKP2,
RP11-831H9.11, BEND4, AIRIM, UBL4A, DMRTC1, NPM1P2, MRPL13, CCDC40, STIL, EVA1A, FRG2LP, WBP4, LSM4, BRICD5, RAB39A, ZNF578, DTX2, ICAM4, ZNF28, GAD2, NDUFB5P1, SMIM20, PPP2R2B, TUBB4A, SLC8A3,
RP3-522P13.2, DUSP19, RPS7P6, DNAJC17, NAP1L3, CORT, GRM5, MYT1L, KIAA0319, PAX1, PRR11, CARD9, CENPS-CORT, FHL3, TPK1, SPC24, TMEM131L, PCDHAC1, ITGB8, TMEM233, PCDHB5, DYNC1LI1, AUH, ZNF800, CFAP77,
XX-CR54.1, RP11-432B6.3, ARHGAP42P5, SH2D1B, ZNF708, BATF, BEND3P1, IQCC, GEMIN6, NANOGNBP2, CEP128, ARHGAP33, TIMM22, TSLIG3B, NIPSNAP2, CTC-559E9.13, CYB5B, MPLKIP, CHRNB1, ZBTB11, PLCB4, RP11-157L10.1, TMC8, LMO2, MAP7D2,
PFN3, PPIA, SPATA3, HBG1, SSNA1, CDCA3, RIIAD1, RPL5P25, ZNF728, INTS4P1, HRG, HYAL3, RP11-685B14.1, RP11-475I24.1, RP11-793H13.10, TYRO3, AP3M1, FAH, CGRRF1, AKAP14, RIGI, GTF2A2, ROBO4, RMI2, CDC25A,
TSPAN10, FPGT, GAMT, LRRC55, KRT8P41, PUS7, RP1-179P9.3, DYDC2, ZFR2, CDCA5, CBLN1, SMIM21, KCNA1, TMEM258, APAF1, ASIC2, MIEN1, MZT2A, RP11-463H24.1, PCDHGA9, TMC1, RP11-466H18.1, KIF4A, TEX26, GTF3C6,
ALKAL1, HEBP2, ABC14-864958H18.2, ABCC2, TMEM170A, RPL13AP2, RPS12P5, CATIP, C1QTNF9B, EEF1AKMT1, LSM3, SARNP, LHFPL4, VGF, RTRAF, OTUB2, ZHX2, MFAP2, MEMO1, ANKEF1, KLHDC9, ALDH7A1, SHLD2P1, ETV2, RBM3
